Toll-like Receptor Signaling Pathway
Homo sapiens, miEAA, miRPathDB WikiPathways mature

microRNAs (40):
hsa-miR-101-5p, hsa-miR-125a-5p, hsa-miR-126-3p, hsa-miR-138-5p, hsa-miR-139-5p, hsa-miR-143-3p, hsa-miR-145-5p, hsa-miR-146a-5p, hsa-miR-146b-5p, hsa-miR-155-5p, hsa-miR-184, hsa-miR-196b-5p, hsa-miR-19a-3p, hsa-miR-203a-3p, hsa-miR-21-5p, hsa-miR-223-3p, hsa-miR-29a-3p, hsa-miR-29b-3p, hsa-miR-29c-3p, hsa-miR-30a-5p, hsa-miR-3134, hsa-miR-3178, hsa-miR-34a-5p, hsa-miR-365a-3p, hsa-miR-381-5p,
hsa-miR-422a, hsa-miR-451a, hsa-miR-4783-5p, hsa-miR-490-5p, hsa-miR-542-3p, hsa-miR-550a-3p, hsa-miR-625-3p, hsa-miR-668-3p, hsa-miR-6853-5p, hsa-miR-7-5p, hsa-miR-708-5p, hsa-miR-8056, hsa-miR-887-3p, hsa-miR-892b, hsa-miR-9-3p
